# AUAAAGU

Organism: Rattus norvegicus
Source: miEAA, miRBase Seed family mature

microRNAs (1):
- rno-miR-142-5p
